# Clock (clock circadian regulator) (part 1 of 3)

Organism: Mus musculus
Source: TFLink, small- and large-scale evidence

Targets (9744):
Kif3b Arf6 Aifm3 Tlcd3a Chfr Cystm1 Setd2 Katnal1 Mgme1 Cpsf2 H2ax Mkks Elavl4 Tma16 Mecp2 Plekha8 Hibadh Dph1 Pafah1b3 Arl5b Svip Arhgap11a Prkrip1 Wdr41 Tma7
Gdpgp1 Kcnj8 Cep170 Ssrp1 Srsf4 Snrnp25 Vat1 Lypla1 Zbtb14 Cdr2 Polk Dnajb4 Stard7 Rfesd Lair1 Fbxo34 Zfp606 Ifna11 Gsk3b Prrg4 Snx16 Hsd3b7 Abca4 Scp2 Tfeb
Cdk12 Hnrnpc Fam25a Setd3 Rnf40 Cct8 Pgap3 Cic Gipc2 Inca1 Clcn6 Prkar1a Dsel Med4 Armc8 C1ra Scyl2 Ckap2l Dctd Cadm1 Rap1b Fabp5 Vdac3 Gtf2f1 Cbx7
Lipc Plxna3 Rsbn1l Ercc6l Zfp946 Csrp2 Zcchc2 Pyroxd1 Stk40 Gnb2 Cnnm1 Ccdc28a Pygo2 Eif4a2 Ntrk1 Timm13 Gipc1 Sack1h Epo Hdgfl2 Ercc6 Metap1d Abcg2 Grhpr Mrpl41
Bcl6 Mesd Akap10 Ppp1r3e Alg11 Iba57 Tcp11l1 Tnfrsf14 Timm21 Tmem266 Lhx6 Lgals4 Tlcd2 Hnrnpul1 Dnajb12 Ankib1 Ipmk Tert Dhx8 Hycc2 Terf2ip Vps13a Klhdc8a Nfe2l1 Cdc42
Uba52 Gphr Plg Ark2c Phospho1 H2az1 Ankra2 Mtg1 Metap2 Lmnb1 Gprc5b Bri3bp Ranbp10 Chac1 Xrcc1 Ptov1 Wnt9a Gga3 Sugp2 Clec4g Myo1b Gm10840 Dis3l2 Ccn1 Vapb
Catsperg1 Fbxw7 Mtss2 Gpn3 Drc10 Garin1a S100a1 Ndufb10 Anxa5 Agbl3 Cdkl1 Immp2l Rapgef1 Fbxl5 Fto Slc16a5 H2ac8 Ryr3 Impa1 Bloc1s4 Manf Cnbd2 Zfp951 Nsmf Nat9
Rabif Rrp7a Cdiptos Mettl18 Hbegf Klf10 Amigo1 Ptpn11 Gapdh Svil Pcna Rnf7 Gadd45b Piezo1 Atp2c1 Msh3 Usb1 A930004D18Rik Pfkl Ppp1r10 Rasa4 Mapre1 Cercam Lsm10 Naxd
Dpp4 Dnai7 Eif2b2 Sertad2 Gm37240 Ugcg Fbxl7 S1pr1 Trp53i13 Tmem171 Pola2 Pycr2 Zhx3 Vti1a Pttg1 Btbd3 Kcnh1 Fhip2a Tesk1 Gdi1 Fetub Ep400 F2r Zfp639 Pou6f1
Gm6899 Elovl2 Mrps12 Pla1a Ccdc127 Elp4 Gm14322 Anks1 Ppargc1b Hrh3 Nom1 Avpi1 Ap3m1 Prdx3 2310033P09Rik Nup85 Akap13 Pfdn1 Zfp142 Atp10d Mif4gd F7 Zfp94 Vapa Ikzf4
Vps29 Enpep Rac1 Plcl2 Nup188 Ankrd26 Ints13 Ilf2 Nme3 Dffa Fus Nr2c2 Hlf Tacc2 Tacc3 Pbx1 Sp4 Vps50 Vps26c Sema6b Kat7 Serpinb6b Acat2 Ccdc163 Rfx5
Maml1 Scamp5 Bcor Vav2 Pla2g15 Cpn2 Rhot1 Lancl2 Sfswap Dph6 Gle1 Lamtor3 Cspg5 Hsd3b5 Eed Mthfsd Nipsnap3b Wdfy2 Mettl6 Niban2 Phf5a Gm28778 Rsad1 Krabd3 Pdcl3
Snx14 Scnn1a Ndufa13 Mcl1 Amfr Pex11g Arhgap26 Abcb4 Anapc15 Ankrd27 Zwint Sik2 Elovl5 Fbxo33 Zdhhc20 Noxa1 Crtc1 Rhpn2 Efemp2 Serpinf1 Actr1a Chd4 Ddx10 Ttll9 Zfp169
Ptp4a2 Unc13b Hspa9 Slc60a1 Swt1 Kif20a Echdc2 Rab24 Arhgef1 Glrx2 Peli1 Sdhaf2 Rasgrp1 Slc41a3 Cyp17a1 Mpc2 Slamf8 Fbxl12 Kbtbd3 Nkx1-2 Commd7 Mto1 Hspa2 Oplah Dppa3
Acadm Rab29 Arhgef37 Prpf6 Pnpt1 Hpn Hccs Agtpbp1 Ddx20 Gnas Tbcd Dkk4 Psmd4 Gm28036 Rapgef4 Zfp976 Cd320 Cish Fbxl9 Wdr7 Ado Ascc2 Usp32 Slco2a1 Acp2
Tsc22d4 B3glct Znhit1 Copg2 Lsm4 Cyp24a1 Dux Taf12 Phlda2 Bmpr1a Zfp646 Rpe Sfmbt1 Mrps21 Nsd3 Il7 Cyp2c70 Hk1 Casp6 Slc25a14 Cop1 Hectd1 Tecr Bola3 Yae1d1
Rpl13 Abhd15 Pop1 Gsto1 Poli Trim30d Ptprs En2 Ildr2 Susd4 Tpm1 Aga Hnrnph2 Kcna7 Mblac2 Ccdc50 Hmgn5 Atl3 Plekhm1 Dbnl Pop4 Hmg20a Mcoln1 M6pr Cobll1
Prrc2a Vasp Dnmt3a Mthfr Elovl3 Mul1 Slc49a4 Sumf1 Cct3 Txndc17 Pik3r4 Hist1h2ap Gcdh Amigo2 Orai1 Wasf1 Cdca7 Ldlrad4 Nfxl1 Tmc6 Patj Zfp688 Tox2 Dcaf13 Sltm
Igf2r Zeb2 Slu7 Vps53 Enoph1 Yipf2 Frs3 Rad51ap2 Ankrd54 Tmem68 Zbtb41 Usp36 Usp24 Cmtr1 Trappc11 Parp6 Pde4a Zdhhc7 Fbxl20 Cdca7l Ghdc Vcpkmt Shmt1 Taf9 Cenpi
Mtrr Tmem79 Zbed4 Csnk1e Rmc1 Ndrg2 Lonrf3 Supt4a Msh4 Phpt1 Gm5148 Prickle3 Kctd10 Ercc6l2 Tmem37 Sycp2l Zyg11b Teddm2 Or2ag2b Comt Mmgt2 Erlec1 Lmnb2 Wdfy1 Qpctl
Psenen Synj2bp Agl Cggbp1 Msh2 Lrrc45 Bcl7b Slc45a4 Arih1 Rab14 Zfp213 Rogdi Styx Vwf Slc25a27 Cxcl11 Mtor Zfp580 Atp2c2 Sh3tc1 Alg5 Etnk2 Gatm Cox11 Higd2a
Por Fezf1 Gpr37l1 Ikbkb Snai3 Psmc3 Cd38 Cdh24 Jrkl Cct6b Il1rap Kcnn2 Mfsd2b Lsm12 Tusc1 Foxo6 Tbrg4 Ctse Adhfe1 Nrros Pdcd10 Nudt2 Atm Dnajb1 Rbbp6
Prob1 Pla2g2d Pcsk5 Esp8 Mrpl20 Arid1b Ogdh Gm14399 Ddx55 Sppl3 Max Tfpi2 Airim Dpy19l1 Celf1 Gtf2e1 Cnnm2 Ehd1 Psmd1 Ift140 Fbrsl1 Ptrh1 Eea1 Rfx3 Znfx1
Ptp4a1 Arf2 Rtel1 Trmt5 Zfp69 Fam76a Sorbs2 Snw1 Acvr1b Prkca Dnajc21 Fgd6 Cnst Med18 Zbtb8os Bcl2l13 Prdx5 Cdan1 Ilk Otud5 Gba1 Bbs4 Jpt2 Letm1 Lyn
Mad2l1 Lars2 Per1 Klf13 Calm2 Ppp2r2a 4933430I17Rik Aass Tipin Atf7ip Atg16l1 Pdk4 Tm9sf3 Gm43302 Lrrc8b Angptl1 Rbpms Cep162 Egr1 Ap4b1 Slc11a1 Akr1c20 Surf4 Gm10720 Slc39a8
Tmem263 Ddrgk1 Spc24 Stard13 Ing3 Nat8 Ttc41 A330017A19Rik Xdh Btbd7 Nisch Nap1l4 Macir Tet2 Thbs4 Stag1 Clybl Smlr1 Osbpl5 Atp5f1d Mettl1 Vta1 Zfp664 Zfp346 Ddx51
Slc16a12 Fst Ptma Parg Mef2d Polr3k Uqcrc2 Zfp865 Xntrpc Tbc1d16 Klhdc7a Hes1 Rprd1a Smarca5 Hexim1 Large2 Tjp2 Trip12 Zfp458 Abhd11 Grcc10 Zbtb37 Ppm1f Abhd13 Prkar1b
Med24 Plac8l1 Ramacl Ptprm Helb Plpp6 Rtf2 Trmt10a Nt5c Ubn1 Camk2n1 Saa4 Ifit1bl1 4930519P11Rik Ankrd13c Sun5 Larp4b Dync1i2 Txndc9 Rnf166 Nup42 Dyrk1a Trak2 Zfp689 Mia2
Cry2 Morc2a Gnb1 Cbs Kpna2 Fntb Usp30 Asb7 Esd Dennd2c Gm28041 Ercc5 Inpp5e Kdm4b Cks1b Xab2 Atp5pf Uox Nudt4 Dyrk1b Sart3 Jmjd4 Kif15 Cyb561 Septin1
Dnaja2 Stim1 Taok3 Ubap2l Mafk Cmtm6 Zrsr2 Parp3 Rsph3b Vtn Dhx57 Robo1 Lipe H2bc21 Usp46 Sod2 Mapk1ip1l Pmvk Gpd1l Atf6b Ogfod1 Rbm42 Cebpd Cldn14 Sh3bp4
Dock8 Sec23b Zfp553 Rnasel Wfs1 Gan Dgat2 Zc3h8 Hectd3 Rab2b Nfkbib Srd5a3 Irf2bp2 Jade3 Insc Wdr5 Prdm15 Rnaseh2b C6 Rasl11b Cep41 Prkdc Tut4 Gtse1 Nvl
Kif14 Mbl2 Zfp574 Brwd3 Ammecr1l Clk2 Ap2s1 Gtf2i Dnajc12 Osbpl2 Ecsit Rab11fip2 Psmb2 Ticam1 Knl1 Zfp266 Sec24a Ndufaf2 Gm20431 Slc25a51 Hsph1 Slco1a4 Bsdc1 Tmem123 Wapl
Phykpl Mrpl15 Duxf4 R3hdm2 Nanos1 Ggnbp1 Trmt112 Fads2 Fam114a2 Cyba Slc25a38 Rnf128 Asnsd1 Zmynd19 Gdap2 Clcn7 Zmiz2 Rragb Asap2 Slc22a4 Gorasp1 Gsr Dlgap5 Deptor Slmap
Phrf1 Txnrd2 Cdh1 Snip1 Hcn3 Snapin Dok2 Ccdc17 Vps72 Arl6 Hs2st1 Cdc42ep3 Cys1 Rc3h1 Aplp2 Pds5a Gimap4 Smim11 Toe1 Slc30a3 Tmem126b Als2 Gatc Actr5 Lsm14a
Nckap5l Naglu Nufip1 Pklr Mipol1 Osgep Trappc6a Gpx6 Maip1 Ttc13 Hspa5 Ash2l Polg2 Ctbp2 Ints3 Vkorc1l1 Hcfc2 Lmbrd1 Otud3 Ywhaz Trim3 Chd8 Herc6 Fbxo7 Mex3b
Rwdd3 Klc4 Tcta Plscr1 Klhdc4 Nabp2 Ppp1r2 Ankle2 Pik3c2g Acnat2 Jrk Lonrf1 Cdon Btd Sf3b1 Pinlyp Abcf1 Acaa1a Pitrm1 Vpreb1a Fah Agxt2 Actg1 Tatdn1 Rccd1
Snn Dmpk Tgfb3 Osbp Dse Bbs5 Rbm39 Oxr1 Pcolce Rspry1 Anp32b Ighv8-2 Reep5 Nuak1 Ap4s1 Cyp39a1 Dnajb6 Rab40c Zdhhc6 Tdp2 Hormad2 Abhd17c Thtpa BC024978 Arrdc1
Alg14 Fam13b Spsb3 Klhdc8b Cyp2c23 Abraxas1 Hey2 H2bc4 Lamtor5 Glyr1 Zfp788 Tnks2 Rfx2 Smarcd3 Scml4 Usp14 Mphosph9 Atp6v1d Mecr Sap30l Slc38a10 Ranbp3l Naca Gm16253 Cmpk1
Senp3 Csgalnact2 Sra1 Bag2 Med7 Sec24b Tmem87b Man1b1 Plekha4 Rnf115 Tada3 Rpn2 Dnph1 Epm2a Atg3 Mtbp Tspan9 Sf3a2 Dnajc18 Gbp2 Cd1d1 Snrnp200 Otud4 Ank2 Sack1f
Ccdc158 Pitpnc1 Zdhhc5 BC106179 Shisa7 Rnf43 Timcc Apobec1 Jun Man2a1 Supt16 Thoc7 Sertad3 Las1l F2rl1 Usp28 C1rl Senp7 Arel1 Foxn3 Nop16 Fign Pold4 Sqstm1 Cops7b
Nmral1 Zmym5 Nmi Rrm2 Mpst Hspb8 Cxcl1 Aacs Spint2 Il17rb Tm2d1 Rundc3b Nckap1 Thyn1 Sirt2 Ccdc66 Parm1 Atxn2l Gm10717 Pip4p2 Smad1 Dck Ift122 Mpzl1 Ndc1
Pals1 Luc7l Srd5a1 Acmsd Utp18 Ddo Ptcd2 Braf Mmd Upf1 Plekha1 Cntrob Hnrnpd Sh3bgrl2 Snx15 Dnajc1 Xpnpep3 Fam162a Xkr9 Atp6v1a Polr1f Tubgcp2 Tes Inhca Tpp2
Aldh7a1 Fam120c Ssbp4 Proc Ppp4r3a Cep68 E030018B13Rik Slc39a1 Ivd Zfp935 Fam120b Pgap2 Orc1 Ahi1 Rps5 Gm20708 Pcgf3 Bet1l Commd9 Get1 Virma Atf2 Gpbp1l1 Crtc3 Nol7
Zic4 Pafah1b1 Etv3 Asic3 Nkiras1 Dbndd2 Fars2 Rbp7 Mgat1 Dhx30 Pcgf5 Cdh15 Zbtb20 Gsk3a St7l Mtrf1 Becn1 Stx7 Ehmt2 Marf1 Slc25a13 Bzw1 Amz2 Nat10 Smchd1
Commd2 Tent2 Crlf3 Xrn2 Tfcp2l1 Phf14 Gask1a Acbd5 Nrde2 Tgfbr1 Cuta Hyou1 Coa7 Gne Vamp4 Rassf5 Cbx8 Arhgap35 Aifm1 Sema4b Psmd5 Ntaq1 Ttc21b Dop1a Kif20b
Auts2 Tmprss9 Zfp629 Mtap Sorl1 Atg4c Mob3c Skic2 Slc40a1 Ap2a1 Bbox1 Klf7 Cope Srf Adi1 Rpl22l1 Myo5a Ankrd52 Dbil5 Gna14 Ggct Zfp157 Slc10a2 Cfap300 Bltp3a
Hmgn2 Grb10 Lin54 Ppp4r4 Ddit4l Hsdl2 Agrn Rcor1 Peds1 Cstad Lysmd1 Git2 Smarcd2 Rcn2 Tsfm Farp2 Phf23 Tmem198b Ppp2r2d Cyp4v3 Nolc1 Sephs2 Grina Fcho2 F11
Txn1 Tmem116 Bag6 Irf3 Tet3 Ube2d1 Wdhd1 Ephx1 Srm Fadd Vma21 Ercc2 Ybx1 Anln Ocel1 Zfp619 Slc47a1 Park7 Mterf2 Glod4 Oaz2 Gm9776 Deaf1 Polr2f Slc25a21
Ttc36 Mxi1 Cwc27 Swi5 Afmid Syne4 Izumo4 Atg12 Rgs9bp Pla2g12a Msx1 Snrpe Prelid2 Rbpj Alb Mynn Cotl1 Kifap3 Arid3b Masp2 Arhgef7 Nme1 Npat Myl12b Prss8
Ddx50 Ccdc88a Dgkh Ppcs Zfp715 Clhc1 Zfp260 Mme Commd8 Slc25a15 E2f7 Crb3 Prxl2a Tmem131 Slc35b1 Slc20a1 Sh3bp1 Ak5 Unc119b Cox20 Adh5 Psma3 Fndc4 Polr3h Btbd2
Rgp1 Rnf11 Btbd19 Klc1 Tfam Sesn3 Gm10160 Ca14 Mtnd1 Tef Pik3c3 2700049A03Rik Yes1 Dad1 Rpl37 Spi1 Zcchc4 Dstn Cnot1 Tmem25 Dmtf1 Slc38a2 Prpf8 Ndufb4 Tmem200b
Aamp Slc30a6 Adam12 Bco1 Cpne3 Mrpl50 Ppox Septin10 Arg1 Senp5 Ccdc57 Srsf10 Pmpca Alg2 Ss18 Bhmt2 Pold3 Npc1 Siral2 Rpl7a Gramd2b Pld1 Nav2 Ube2v1 Psma6
Cfap46 Zbtb7b Stk38l Kat2b Ppl Llgl1 Nfya Faap100 Ippk Rbak Rab13 Ubald1 Hilpda Tnfaip8l1 Prdx6 Piga Anapc1 Ndufb8 Rrbp1 Elf2 Irs2 Dusp6 Iqank1 Dnase1l1 Zgrf1
Rab28 Prr14 Tardbp Sh3glb1 Nos1ap Efnb2 Capn15 Ddx39a Sestd1 Sun2 Ost4 Ing5 Slc25a46 Aph1a Cpne8 Fam13a Mindy3 Rad9b Cdk9 Iffo1 Stk36 Meiob Atrnl1 Ube3b Agpat5
Slc12a7 Exo1 Mef2a Rtn4rl1 Hpcal4 Wdcp Tmem50b Tm4sf4 Leprotl1 Jak3 Hddc2 Strn3 Lmo2 Copb1 Bach2 Cptp Hibch Zfp40 Acot12 Sbf2 Dtnb Clec1b Tppp Tmem230 Rhbdd2
Dvl1 Emc8 Ramp2 Rab11fip1 Treml6 Necab2 Naa10 Chd3 Abhd5 Prmt3 Slc25a40 Ercc3 Gk Prelid3a Urad Kif16b Kifc3 Rai14 Wdr1 F10 Kdg4 Mrpl43 Ghitm Adar Frmd4a
Pkig Hcls1 Ift80 Pex26 Pip4k2a Usp18 Atp5pb Gmnn Gsap Hars2 Rex1bd Ywhae Rbm15b Trmu U2surp Ankrd40 Srsf2 Trim7 Kptn Pradc1 Raet1e Rbpms2 Itsn1 Col4a1 Nr4a1
Rab40b Vti1b Zfp473 Unc13a Pgpep1l Nucleolin Smap2 Tep1 Arfip2 Tbl1x Adh7 Serpina3n Eloc Birc5 Nsmce4a Bnip1 Jmjd7 Zfp236 Tsku Trim44 Ggt6 Nf2 Pias2 Fgfr1op2 Mapk7
Acsm1 Lfng Elk4 Rps28 Eif2ak2 Aagab Trappc4 Cables2 Slc17a9 Enc1 Ccl27a Vangl1 Ccdc162 Ca7 Tm9sf4 Kat6a Eno1 Elp1 Ccdc73 Agfg1 Fam43a Ppib Ccdc137 Prkag2 Golim4
Ceacam20 Slc9a6 Map3k7 C3 Wbp1 Zswim9 Pld6 Htr1f Srfbp1 Sntb2 Asxl2 Auh Lias Pxn Gpr107 Rnf138 Arid3a Foxj3 Gm10719 Pou6f2 Cetn2 Mastl Ncapd2 Rgs8 Cul4a
Srp14 Smg1 Tifa Mrps27 Afdn Zdhhc16 Arsa Cyp2j6 Zfp827 Dnajb11 Emc3 Mettl13 Eloa Wdr55 Soat2 Mrps25 Polr2b Rrn3 Tnfrsf12a Tmem135 Fas Ubr3 Timeless Ripk4 C8g
Rab43 Rimkla Mxd1 Eif4enif1 Jmy Crlf2 Pik3ca Plcg1 Frg2f1 Hrg Shf Mutyh Maf1 Zfp282 Elp2 Phlpp1 Klf16 Cdc42se1 Coa8 Ggh Asphd1 Gm20604 Hadhb Cenpx Psmg2
Gemin5 L3mbtl3 Senp6 Adora1 Kank2 Slc43a2 Thoc6 Dennd1a Ppat Fndc7 Satb2 Arc Ercc8 Arnt Ncf1 Aldh16a1 Npepps Saraf Arhgef19 Kri1 Gtf2f2 Rcor3 Usp5 Naa12 Pou2f2
Stk4 Actb H2-K1 Lrrc41 Stk11ip Gcnt4 Mrps18c Osmr Mtmr2 Katnal2 Cnot7 Yrdc Ctdspl2 Midn Mapk8ip3 Mcts1 Mrps24 Marchf8 Josd1 Zfp446 Itih3 Pbld2 Alkbh6 Tmem102 Trim12c
Smarcc1 Tsga10 Lmln Tusc2 G3bp2 Tpd52l2 Ubr7 St8sia3 Ppa1 Pcsk7 Ino80d Kat6b Elof1 Mbd2 Adnp2 Gm37988 Elane Dnaaf5 Tmco6 Errfi1 Rubcnl Lrrc57 Xk Pon1 Rlbp1
Prpsap1 Tmem184b Nudt5 Aspscr1 Spry1 Dlx1 Got1 Snai2 Pomt1 Fbxl14 Cmbl Kin Slc35f5 Cyp20a1 Ubox5 Smg5 Tmem117 Vrk3 Sec31a Zmpste24 Xrcc2 Arl3 Gins1 Snx19 Stx18
Litaf Degs1 Pde7b Slfn9 Tubb5 Pigl Slc18a1 Anxa4 Uqcc5 Smad2 Eif2b1 Rnf24 Dph3 Dock7 Prex2 Pon2 Rarb Pcdhgc3 Slc27a2 Dhfr Ankzf1 Prkcq Aldh18a1 Arhgef2 Tjp3
Rps27 Rab8a Kntc1 Plgrkt Stag2 Trit1 Vdac1 Lipa Ssbp2 Tnrc6a Gm7008 Tbc1d2 Ap1g1 A930002H24Rik Chdh Eci2 Naa50 Arhgef39 Evi5 Dnajc11 Zfp143 Btbd8 Tff3 Ube3a Acp6
Tsc2 Mettl8 Ptgr2 Snx8 Rbm22 Kctd12 Pan3 Igfbp4 Uqcc1 Clk4 Tbc1d15 Uxs1 Timm50 Atxn7l3 Epas1 Topors Zfp652 Srrm2 Psd3 Mapk1 Snapc2 Mgst1 Plpp5 Psmb4 Cars1
Sptbn4 Tbc1d24 Fyb1 Prpsap2 Patl1 Krit1 Lynx1 Gm11175 Trim47 Herc1 Arfrp1 6430550D23Rik Mospd2 Nuak2 Rps19bp1 Slc35a4 Bfsp2 Ears2 Depp1 Mrpl48 Tsacc Dnajb3 Cisd2 Bptf Tent5b
Sde2 Cars2 Rbbp9 Sec14l4 Pdia5 Rnf187 Herc4 Abi1 Ap3s2 Nin Abcd2 Gtf2a1 Tmem181a Top2b Nbr1 Mt2 Stk39 Dus2 Lsm6 Cdk8 Oxsr1 Adrb2 Hlx Lasp1 Lipt1
Hsd17b13 Casp2 Trim30a Yy1 Cacybp Map2k3 Pcmtd1 Fam117b Dlg1 Ahcy Med17 Tmem41b Kng2 Rell2 Ubl5 Rnf8 Cage1 Eepd1 Cabyr Psme4 Cdc42bpb Masp1 Gm4894 Rbm18 Rpusd4
Ppp1r18 Endov Rab18 Slc2a9 Sdc1 Abat Rpa1 Nfrkb Ugt1a9 Ppp1r9a Bcl10 Cttnbp2nl Bcl9l Furin Entr1 Pik3cd Lrrc27 Dhtkd1 Map3k10 Camk2n2 Rps6kc1 Rnf32 Slit2 Zfp949 Leng9
Nectin2 Ing2 Iffo2 Wfdc3 Slc7a6os Mrps18b Pdcd5 Mageb3 Marchf9 Pno1 Ugt2b1 Tti2 Dcaf5 Plekha7 Eif2ak4 Dyrk3 Pstpip2 Nfkbiz Zbtb42 Tgfbr3 Plscr3 Dram2 Slc25a25 Ipo4 Tbxas1
Cyp3a13 E2f8 Npc2 Hexa Vcf1 Rasal2 Lztfl1 Slc2a1 Calml3 Smyd3 Timm8b Abhd14a Smad4 Ptbp2 Trappc3 Zfp280b Tbc1d4 Usp2 Rab7 Lhpp Sirt6 Sass6 Rsl1 Pdzrn3 Tpst1
Wbp2 Tlnrd1 Sfxn4 Cby1 Senp1 Ilkap Mitf Slc9d1 Eif1a Kdm1b Mccc2 Apeh Mllt6 Nudt21 Ints6l Trafd1 Fam221b Kat2a Usp8 Smim10l1 Snapc4 Qki Emc10 Ralgps2 Fbl
Suds3 Ppp2r5c Treh Klf9 Fam169b Serpina1c Setdb2 Tmem179b Akt2 Rars1 Casp9 Morn1 Cog3 Tril Mrpl42 Cnpy2 Dynll1 Tie1 Tas1r1 Dusp18 Mad2l2 Snai1 Dusp9 Slc17a3 Zfp13
Crebl2 Gtpbp3 Pex12 Ensa Taok2 Blnk Ikbkg Cnot6l Nkiras2 Ddx11 Pkn2 Htatsf1 Arhgef26 Decr1 Csnk1d Mlkl E2f5 Ptk2 Zfp457 Llgl2 Ufl1 Dock9 Tsnax Pdcd4 Pid1
Ablim1 Sft2d2 Inhbe Cops7a Ube2d3 Rbbp4 Snrpa Ppp6r1 Cdc42ep4 Zbtb45 Inpp5a Mast1 Sik1 Epb41l4b Serpina10 Rps23rg1 Anapc16 Sult1c2 Dock3 Hnrnpul2 Cxcl16 Thrap3 Sema6d Dusp1 Kcnc3
Slc26a2 Irf8 H2ac13 Isg20 Ubqln4 Lgalsl Hacl1 Cbx2 Csf2ra Sdr9c7 Synrg Vars1 Ap1s1 Ubqln2 Zfp943 Gm28047 Tmem170 Slc35g1 Rbm12 Grm1 Adgrb2 Tbce Sin3a Gtf2h1 Zfp568
D130043K22Rik Mtres1 Phactr2 Sec62 Pyroxd2 Qsox2 Rpl9 Ccdc33 Wipf2 1810010H24Rik Mapkapk3 Ptpn12 Hhex Cnpy3 Itga4 Wipi1 Khk Pebp1 Anks4b Rfx7 Adck1 Atpaf2 Ulk3 Mcrip1 Dcbld1
Ssu72 Pfn2 Pclo Acaa1b Maoa Irak3 Mknk1 Usp6nl Pde7a Adcy9 Chsy1 Smim26 Chchd4 Tmem184c Tob1 S1pr5 Ngdn Psmd3 Rpl24 Uxt Sox7 Stpg1 Polr3b Coprs Atf5
Map1lc3a Unc50 Eif4ebp1 Cimip4 Ube2n Gcsh Slfn8 Eml3 Abca5 Esr1 Cryzl1 Coa5 Pank3 Mrs2 Atp5mc3 Tmem237 Myef2 Jak2 Vps16 Nudt18 Akr1b7 Ank3 6430548M08Rik Pask Nlgn2
Cenpq Rbm33 Ptges Lsm14b Cyp2d40 Cd22 Klhl9 Ccdc12 Rybp Ivns1abp Gse1 Zfp637 S100pbp Cdyl Reps1 Slc60a2b Tuba1b Dolpp1 Zfp747l1 Nme7 Pip4k2b Rbm48 Nat8f1 Pank1 Pxk
Irf2bp1 Coq7 Pcmt1 Ift27 Bloc1s1 Rhbdf1 Siah1b Pyurf Wdr26 Nradd Canx Nsun6 Samd15 Whr1 Exosc7 Eml2 A530084C06Rik Acot2 Rai2 Git1 Tab2 Sir2l1 Rnf141 Hps5 Fbxl8
Cog2 Cdc25b Ttc1 Acp5 Stam2 Scamp3 Trim45 Sgsh Elmo1 Zfp706 Cfap69 Zfp335 Fv1 Tubg1 Eif4e Zfp207 Ggt7 Stk10 Heatr6 Eif4e3 Tada2b Sumo2 Dek Lyar Atp13a1
Tle6 Mkrn2 Osbpl9 Mlec Slc4a2 Xrcc3 Btbd10 Odf2 Tomm6 Aox1 Nmrk1 Cd63 Bace2 Wsb2 Cdkal1 Ppan Caml Usp49 Cyp4f17 Rcc1 Cers2 Yars1 Kansl2 Taf3 Meig1
Phf3 C1ql1 Sdha Spaca6 Donson Mettl9 Stard10 Ambra1 Lemd2 Mrrf Eif4g2 Fbp1 Zswim8 Fam32a Xpa Sppl2a Angel1 Stk38 Txndc5 Pdp2 Mzt2 Zbtb24 Etfb Ccnyl1 Dhcr24
Slc46a3 Trim8 Dph7 Prickle1 Abtb1 Cog8 Mal2 Mrm2 Sesn1 Tpgs2 4933406P04Rik Msh6 Ube2e1 Pi4kb Mafb Kctd20 Gpn1 Sigmar1 Wasl Scap Msl3 Gla Akap8 Zcchc24 Sh3bp5
Shank3 Exo5 Naprt Stk35 Ttc21a Slc25a10 Chmp2b Pelp1 Gpr180 Pag1 Relch Glce Atp8b5 Ptpn23 Mrpl2 Polr1b Gdf15 Zbtb49 Zc3h14 Slc38a4 Brd9 H2bc7 Nudt22 Ap1g2 Dctn1
Grn Ptprd Pla2g4f Dhdds Szrd1 Map4k1 Cklf Bbof1 Irf7 Glod5 Nelfb Limk2 Habp2 Pipox Rtn3 Mtf1 Rilp Rpl23a Ahsg Pcbd2 Dnaaf1 Pcdhb21 Eef1a1 Actr3b Aldh1a7
Homer2 Snx30 Akap9 Tmem86b Stat6 Ninl Chuk Zfp956 Poc5 Paics Tnpo3 Epb41 Ca3 Snx29 Retsat Zc3h18 Snx1 Adgrl4 Pi4ka Manba Gtf3a Zfp263 Fhad1 Cgn Mbip
Thrb Acsm3 Meis1 Ncoa6 Slc25a53 Dnaaf19 Znrf1 Adh4 Trim66 Kdm5c Zfx Abca3 Otulin Arl1 Pde8a Echdc3 Ndufb6 Copg1 Uchl5 Lama3 Sec61a2 Asb13 AW554918 Prkd2 Nras
Hnrnpk Cers6 Dipk1a P2ry2 Mrpl33 Hlcs Fth1 Med25 Pawr 1810049J17Rik Zpr1 Plagl1 Copz2 Nat8f2 Neurl1b Leprot Aldh8a1 Ptges2 Rbm46 Golph3l Ywhaq Rps23 Ctsf Ptpn4 Tmem8b
Fbxo48 Nup54 Hcar2 Entpd6 Rnf217 Tns1 Plekhb1 Upp2 Tead3 Slc7a7 Skic3 Rps21 Fuz Cwf19l1 Mmadhc Fancd2 H2bc18 Col27a1 Sertad1 Nek11 Hsp90b1 Rpl36a Cdkn2c Sbk1 Uba2
Aebp2 Gak Trim25 Tk1 Zfp407 Stx5a Ercc4 Cfhr2 Fbxo44 Plin2 Anapc2 Prdm1 Slc43a1 Slc26a6 Cpsf4l Ube2k Snx3 Rfx1 Esco1 4930524J08Rik H2-T22 Ssbp3 Nup50 Erich1 Faap20
Shb Drc8 Taf7 Cstb Wdtc1 Srrm1 Xbp1 Sp2 Adam17 R3hdm1 Igsf6 Hsd17b11 Zmat1 Wdr12 Prdx4 Dusp3 Cdca2 Hbp1 Ppp5c Cdk5 Pfdn5 Glul Pdhb Hsd17b8 Espn
Wdr45b Cav2 Cilk1 Cfap70 H1f0 Phka2 Tmem176a C2cd5 Saal1 Ttc27 Parp9 Cox6c Haus8 Grk5 Nr0b2 Mre11a Dars1 Tmem138 Dusp2 Tmed7 Cant1 Bhlhe40 Def8 Ap5b1 Wtap
Rfc3 Hspg2 Ntn3 Lrrc59 Btg1 Smc1b Rad9a Zfyve9 Adipor2 Bmp1 Smim13 Ptk2b Phldb2 Carmil1 Pcid2 Slc25a33 Smpd3 Bbs2 Gpsm2 Mpz Paip2 Baz1b Nt5dc3 Dennd10 Extl2
Cyp4f40 Acly Rrp9 Josd2 Ecscr Gstz1 Nrtn Lgr4 Phf8 Plekhf2 Pef1 Gm42957 Cyp2b10 Itgb5 Dohh H60b Map3k14 Ilf3 Glo1 Tmtc3 Ccnd1 Dlg3 Rnf19a Ssb Mapda
Gxylt1 Tfpt Psma2 Ap2a2 Tctn3 Ppard Fbxo43 Fbxl4 Col3a1 Mthfs Uba6 Fastk Ntmt1 Socs5 Cp Ipo13 Phactr1 D2hgdh Arpc2 Tbccd1 Zfp800 Magee1 Uqcc4 Exoc2 Wdr43
Slc25a19 Reln Eef1akmt4 Gtf2h5 Rps7 Pex5 Zfpl1 Polr3f Abce1 Acot11 Pkn3 Onecut1 Golt1a Cxcl2 Map7d1 Gna11 Cacna1a Inava Fkbp2 Hgfac Dhx32 Mtnr1a Ubxn11 Hps1 Cfb
Ash1l Suz12 Kif13a Myd88 Selenop Haus2 Mpi Ociad2 Cox10 Gm10306 Irs1 Tbck Poc1a Ttc38 Ggt5 Bop1 S100a13 Plcxd1 Coro1a Tmed4 Tmub2 Fdxacb1 Bod1l Arpc1a Cldnd1
H2-T23 Cab39l Gimap6 Wscd1 Hpcal1 Nek6 Slc38a1 Moap1 Prdm11 Unc45b Wbp4 Ttc5 Heg1 Pigc Scyl1 Ccdc171 Pdik1l Armh1 Ptges3l Tspan31 Sptan1 Gstcd Rab1a Slpi Slc35a1
Nfil3 Kif17 Utp15 Pudp Atp13a3 Dnajc17 Traip Sypl1 2210016L21Rik Ralgps1 Fdxr Guf1 Ddhd2 Stt3a Mtmr14 Dok7 Tmem63a Agt Asah1 Pcm1 Ifit3 Cep95 Dctn6 Lonp1 Ddx56
Hsd17b12 Mgmt Trappc1 Kmt2b Dab2 Zscan29 Ttll13 Gde1 Nhp2 Actr10 Tspan33 Adamts12 R3hdm4 Nrep Ndufs6 Hdhd2 Ap3d1 Slc23a2 Zfp963 Usf1 Supt5 Cav1 Kif1c Zzz3 Cd72
Zfp607b Tnip2 Ubtd1 Trim24 Hnrnph1 Mrpl28 Ip6k2 Scrn2 Slc5a6 Nrp1 Pepd Kcnab3 Chrac1 Inmt Rxylt1 Cox17 Gfod2 Msl1 Scn5a Tnfrsf8 Parl Serhl Eef2 Mfsd2a Cad
Pcx Abca7 Pgm1 Serpina1d Usp45 Ppp1r15b Abhd3 Rab3gap1 Dynlrb1 Dmxl2 Fgfr3 Med31 Igf1 Socs7 Eaf2 Uqcc3 Cct7 Polr3g Alpk1 Eif4g3 Hmg20b Rnf149 Harbi1 Mettl3 Hyal1
Osgin2 Adamtsl5 Gm19426 Mrpl13 Lman2 Golgb1 Kmt5a Megf8 Recql4 E030030I06Rik Nr1h2 Chd9 Depdc7 Stim2 Slc7a5 Slc44a1 Cfap410 N4bp3 Fam20b Bcl7a Rnf168 Chchd6 Tedc2 Atxn7l2 Rnf145
Adtrp Aph1b Maea Gid4 Ndufc1 Adipor1 Anapc10 Ndufa7 Efnb1 Matr3 Slc38a7 Wdr18 Apbb2 Mark4 C4b Golm2 Golga7 Polr1a Ipo5 Riok2 Lox Birc3 Top6bl Acot7 Zfand3
Ctu1 Aff4 Purg Rpl18 Gaa Ppp1r37 Gnpat Helz2 Wnk4 Exosc5 Rbfox3 Stard6 Dnpep Osgepl1 Tox Romo1 Ppp3ca Lrrc42 Apoh Cdk18 Ruvbl1 Lclat1 Gjb1 Heatr5b Slc3a2
Gar1 Kalrn Cxxc5 Slco1b2 Clcf1 Mindy1 Tcf7l2 Cops4 Faim Atp2b1 Galnt11 Gm26920 Fam110a Chd1l Rnf19b Adgra3 Mrpl44 Tshz1 Rpl12 Kpna3 Matcap1 Yif1a Srrd Pigr Mrpl53
Nt5dc1 Dele1 Vwa1 Ccdc191 Ago4 Fzd7 Ppip5k2 Cast Nipbl Zkscan3 Efna1 Sema6a Odf2l Ccdc14 Ubb Tmem167 Nfkbil1 Ism2 Pkd1 Purb Mdh2 Abcf3 Rbm15 Cttn Map2k7
Nsdhl Dhrs7 Smim35 Zfp712 Kcmf1 Capzb Bhlhe41 Zcwpw1 Add3 Eef1akmt2 Aqp11 Gpbp1 Flot1 Sec24d Hgd Rpl32 Rpl30 Scrib Zswim4 Wdr4 Fig4 Pheta1 Zfp146 Spred2 Slc6a13
Ntrk2 Pdlim5 Alyref Selenow Tat Stkld1 Atxn10 Glt28d2 Ric8a Vps13c Ints7 Rps3a1 Ift172 Slc25a28 Utp23 Garre1 Utp6 Kti12 Sec61b Dennd2b Higd1a Rtn4ip1 Ugt2b36 Socs2 Pogz
Hsd17b14 Mpzl3 Fbxo17 Pip5k1a Cyp7b1 Dhx37 Gldc Spaca3 Sec61a1 Rnf25 Pex6 Adam11 Kng1 Atp1a1 Stk11 Cflar Atp6v1g2 Rplp2 Tpr Ugt1a1 Synj1 Stx6 Apoe Rars2 Arhgap33
Gpn2 Nacc2 Trf Zfp777 H2ac11 Zfp386 Pde3b Cox16 Rbm12b2 Thap4 Fcgr3 Bnip3 Pnpla7 Ptpn21 Dda1 Crisp2 Herpud1 Tmem185b Tpk1 Zmat2 Zfp970 Trim56 Zfp945 Olfm3 Or1e21
Rad17 Dip2b Gm527 Hars1 H3-3a Jmjd1c Nup155 Tmed9 Srebf1 Tmx1 Ccm2 2310057M21Rik Zkscan5 Qtrt1 Nubp1 Klhl17 Dennd5a Mindy2 Slc16a10 Rhoq Commd3 Osbpl7 Birc6 Abcc10 Prcp
Garem2 Lrrc46 Tmem125 Tomt Aph1c Chrna2 Smarca4 Smarcd1 Rab31 Ptpdc1 Acsl1 Nek2 Zfhx4 Tmem109 Med22 Ccdc159 Ppp2ca Orm2 Ebp Abcg5 Szt2 Efcab7 Rpl26 Casc3 Lrrk1
Asb2 Zscan2 Ak6 Timmdc1 Rbm19 Ift20 Csnk1a1 Pde4d Pgghg Tmem39a Cebpa Gpc2 Gjb2 Dennd4b Tut1 Mtmr12 Parpbp Ulk2 Zfas1 Vps45 Mrps16 Nsrp1 Twf2 Prkcd Afg3l1
Psme2 Ttc7 Chtop Itgb1 4933424G06Rik Sulf2 Trappc2b Ddx3x Onecut2 Rab3a Invs Rcan1 Rps6ka2 Rps14 Chd2 Aftph Taf6l Borcs8 Ctsd Cenpt Necab1 Vmn2r105 Ass1 Cntrl Tzmp1
Dcaf10 Tsc22d3 Pkd2 Dhcr7 Dnmt1 Mrpl27 Ppara Tprn Ubl7 Sun1 Pgrmc2 Gckr Nkrf Igsf11 Lzts2 Hdgf Creb1 Nhlrc3 Abhd14b Ces2c Cirbp Fbxo3 Spa17 Mier3 Ppm1k
Mphosph6 Tent5a H2bc3 Jpt1 Eny2 Prkaca Zfp58 Grwd1 Nectin3 Tnpo1 Macrod2 Ifitm2 Ctnnb1 Whamm Gna13 Mvk Mid1 Axin1 Npm1 Cdkn2a Adra1b Map4 Cfap126 Cstdc2 Armc1
Eif3a Pex16 Gsdmd Sms Xpo6 Gm10762 Pwwp3a Trip4 Mrps34 Dpm1 Tom1l1 Slc39a10 Pdf Prr12 Zfpm1 Tbc1d10a Arhgap42 Lnpep B3galnt2 Cnnm3 Lyrm7 Pcp4 Prc1 Dvl3 Ermardl2
Mrps5 Nudt13 Ppp1r21 Ell Kif22 Cyp2d10 Ncoa5 Tet1 Crat Spns1 Rrm2b Rnd2 Lrrc61 Zdhhc14 Rrp12 Zswim3 Otub1 Bcas3 Gna12 Rpl38 Haus3 Tanc1 Tor1aip1 Ppp1r3c Katnb1
Cln8 Esam Micos13 G3bp1 Zswim5 Gnaz Dynlrb2 Gen1 Smyd2 Pnpo Zfr Cyp2a12 Slc25a22 Lrrc75a S100a10 Ifrd1 Ormdl3 Sos2 Carm1 Nyap1 Gpam S100a4 Dnai4 Septin9 Gm10941
Mosmo Pgk1 Gbp10 Agbl5 Cyp7a1 Rab4a Khsrp Zbtb39 Zfp455 Dnm2 Cenatac Dazap1 Nit1 Ube2j2 Plk5 Clptm1 Scn2a Chaf1b Thada Fgfr2 Mogat1 Rps17 Sumo3 Cideb Glb1l
Trnt1 Trp53inp2 Ano6 Bcl3 Raly Ap2m1 Antxr2 Rabggtb Loxl4 Fbxl18 Mycbp2 Ppm1a Col24a1 Gemin2 Slc60a2a Hsd11b1 Sfrp4 Lrig3 Tanc2 Zfhx3 Acsl4 Sfxn3 Btg2 Nt5m Gm20521
Mrps18a P2rx7 Zfp672 Ttpal Raph1 Fam234a Smok2a Ndufs5 Nckap5 Stard5 Tnfrsf1a Atg14 Rab12 Taf5l Zranb2 Cox15 Socs1 Aspa Gatb Thbd Polr1d Lrch4 Cntd1 Akt1 Ppp1r3b
D630045J12Rik Shprh Maml3 Kdm3a Veph1 Mcph1 Tnik Spast Phldb3 Cnn3 Slc35a3 Thnsl2 Mtmr3 Ccl25 Dcaf11 Gm29394 Kpnb1 Ptpn7 Ccdc86 Fhip2b Atf7ip2 Efcab14 Nadk2 Hdac4 Pmm1
Asf1a Rbm27 Pgpep1 Wdsub1 Chi3l1 AU041133 Atg9a Kbtbd2 Galns Xylt2 Nemp1 Nmt1 Gm29427 Copb2 Tmc8 Ndufa5 Kctd2 Ebpl Homer1 Klhl7 Zmym4 Iqsec1 Prkaa1 Dcaf12 Bmper
